positive regulation of lipid metabolic process
Homo sapiens, Harmonizome dataset GO Biological Process Annotations 2015

Any process that activates or increases the frequency, rate or extent of the chemical reactions and pathways involving lipids. (Gene Ontology, GO_0045834)

Link: http://amigo.geneontology.org/amigo/term/GO:0045834
Set type: biological process

Genes (104):
AADAC, ABCD2, ABCG1, ABHD5, ACSL3, ACSL6, ADIPOQ, AGT, AGTR1, AKT1, AKT2, AMBRA1, ANGPTL3, ANXA1, APOA1, APOA2, APOA5, APOC1, APOC2, APOE, AVP, AVPR1A, BMP6, C1QTNF2, CCL19,
CCL21, CCN1, CCR7, CD81, CDC42, CNEP1R1, CPT1A, CREB1, CREBL2, CTDNEP1, CYP17A1, EEF1A2, EPHA8, FABP1, FABP3, FGF1, FGF2, FGFR3, FGR, FLT1, FLT3, GHSR, GPLD1, HSD17B13, HTR2A,
HTR2B, HTR2C, IFNG, IGF1R, IGF2, IL1B, INS, IRS1, IRS2, KIT, LDLR, LDLRAP1, LYN, MAPK9, MID1IP1, MLXIPL, MLYCD, MTOR, NOD2, NR1D1, NR1H2, NR1H3, PDGFB, PDGFRA, PDGFRB,
PLA2G6, PLIN5, PNPLA2, POR, PPARA, PPARG, PPARGC1A, PRKAA1, PRKCD, PRKCE, PTGS2, PTK2, PTK2B, RAC1, SCARB1, SIRT4, SORBS1, SRC, SREBF1, STOML2, TCF7L2, TEK, TGFB1, TNF, TWIST1,
VAV2, VAV3, WNT4, ZP3
